# autosomal recessive limb-girdle muscular dystrophy type 2X

Organism: Homo sapiens
Source: Alliance of Genome Resources disease annotations
Evidence codes: IAGP association of genotype and phenotype

An autosomal recessive limb-girdle muscular dystrophy that has material basis in homozygous mutation in the BVES gene on chromosome 6q21.

Associated genes (1):
- POPDC1 (popeye domain cAMP effector 1): implicated, IAGP

Identifier: DOID:0110290
Synonyms: BVES-related condition; CARDIAC ARRHYTHMIA WITH INCREASED SERUM CREATINE KINASE; CARICK; LGMD2X; LGMDR25; limb-girdle muscular dystrophy, autosomal recessive 25
Parent terms: is a autosomal recessive limb-girdle muscular dystrophy; is a Cardiac Arrhythmias
